Gene set: Lagophthalmos
Species: Homo sapiens
Database: Harmonizome dataset DISEASES Text-mining Gene-Disease Association Evidence Scores 2025
Set type: disease
Association: gene-disease associations from automated text-mining of biomedical literature
Measurement: association by text-mining

Genes (74):
TSHR, KRT12, HPSE2, NGF, TGM1, KIF21A, ABCA12, CYP4F22, LRIG2, PNPLA1, LTF, NIPAL4, TAC1, UROS, CCDC122, ALOX12B, HOXB1, ALOXE3, ECEL1, SDR9C7, PHOX2A, CERS3, TG, REEP4, LTB4R,
TNF, REV3L, MMP9, IGF1, IL6, DR1, CRP, KRT3, PLXND1, STAC3, MUC5AC, TUBB3, BPIFA2, MUC16, MBTPS2, IL1B, MRPL15, DLX4, IGF1R, TSHZ3, CD99L2, POLR3A, SULT2B1, PRTN3, TPO,
DCXR, FOXC2, CXCL8, CD99, NGLY1, IL1A, KERA, IL17A, INS, CD4, HRH1, TRMO, TGFB1, LCN1, FN1, TMSB4X, EVC2, LY86, NAA10, CD68, KLHL40, PITX2, WDR36, EHF
